Gene set: Sexual Dysfunctions, Psychological
Species: Homo sapiens
Database: Harmonizome dataset CTD Gene-Disease Associations
Link: http://ctdbase.org/detail.go?type=disease&acc=MESH:D020018
Set type: disease
Association: gene-disease associations by manual literature curation
Measurement: association by literature curation

Genes (288):
GRIA3, CYP2D6, CYP17A1, GRIK2, PRL, GRIA1, SLC22A2, CYP3A4, DRD2, CASP3, HTR2A, KCNH2, BDNF, HTR2C, CAT, HMGCS1, FOS, MAPK3, HTR1A, CREB1, MAPK1, TH, ARC, GAD1, CRH,
DRD3, NPY, DRD1, GDPD3, CYP2C19, ABCB1, EGR1, TNF, KCNJ3, KCNJ6, NOS2, TAC1, DBH, SOD1, SLC2A3, INS, POMC, DUSP1, CTNNB1, INHBE, PENK, SERPINA3, CYP3A5, VEGFA, BCL2,
SLC6A4, NTRK2, BAX, SERPINI1, NUPR1, MBP, SREBF1, TAGLN, FOSB, HPN, CASP7, GOT2, GABRA1, CAMK4, SLC17A6, SNAP25, MAPK8, DEPP1, ASNS, SLC6A3, GRIA2, WIPI1, CYP2C9, HOMER1, AKT1,
LSS, AP1S1, CASP9, GSK3B, HPCAL1, NR0B2, GAL, CEBPA, PLCB1, GRIN1, ADRA2A, KCNA1, SCD, FABP1, FSHB, NFKB1, CAMK2A, S100B, JUNB, CYP1A2, FNDC4, SLC2A4, RASGRF1, NPPA, SGK1,
GNAI2, RGS9, JUN, SREBF2, GRIN2B, NR3C1, FOSL1, AVP, ADORA1, GFAP, CYP2B6, GNA12, HTR1B, TP53, PRKCZ, PRKCA, STAT3, ADRB1, FOSL2, GDNF, IL1B, IGF1, RGS3, FGF2, PVALB,
EFNB3, ATP5F1B, MAOA, RELA, DRD4, GAD2, EGFR, CCKBR, PDE4B, ABCG2, DCLK1, IL6, HTR7, HTR3A, CASP8, KCNAB1, LHB, IFNG, CAMK2B, ASAH1, GABRG2, GRIN2A, RELN, PRLR, PRKCD,
PTGS2, NR4A2, RTN4, HMGCR, CYP2C8, NOS1, MAPK14, CCL2, EGR3, ADRB2, BCL2L1, FAS, PRKAR2A, STXBP1, JUND, ASGR1, PLP1, GRIN3B, CTSK, PRKCE, PRKCB, MAOB, RGS4, ELK1, CYP2E1,
DPF1, MAP2, ADCY5, AGT, BAD, GJA1, CAMKK2, SLC18A2, PPP1R1B, ALB, GSK3A, SYNE1, PRKAR2B, ADIPOQ, HAO2, CALM2, SCNN1A, CNR1, PRKACB, CXCL10, KLF9, SYT4, MYH3, CKB, GRM1,
SLC1A2, ADORA2A, CREM, MAPK9, STX1B, GRIK3, MAP1B, HRH1, CITED2, HSP90AA1, GRIK1, EPHA7, MAP1A, MAL, GRM5, IL2, NR4A1, HPCAL4, CNP, SLC6A6, PLLP, EDN1, KDR, PPP5C, MPO,
SLC17A7, SLC32A1, GRIK5, KCNMA1, PDE10A, PRR18, BIK, NGF, CALR, NPTX2, SYP, KCNJ5, HTR1D, PPP3CA, STAT5A, PER1, BMP7, SLC20A2, PPARG, NPPB, CDKN1A, NUMBL, KCNIP3, GH1, PTGDS,
DDR2, GNAO1, IRS1, NTS, HTR6, PDE4A, PPARGC1A, NGFR, ALDH1A1, ODC1, CHGA, CCK, UBA52, DNMT3B, NR4A3, LPL, HCRTR2, PTK2B, LDHB, GATA3, CACNA1A, POR, CRYAB, EEF1A1, NCAN,
PPP3R1, CARTPT, SLC22A3, CLIC1, PDYN, NR3C2, JAK1, HDAC5, CCND1, DCAF6, CBLN1, DUSP8, PRKCG
